cleft palate, cardiac defects, and intellectual disability
Homo sapiens, Alliance of Genome Resources disease annotations

A syndrome characterized by a combination of congenital heart defects, variable cleft lip/palate, short stature, microcephaly, and digital anomalies that has material basis in heterozygous mutation in the MEIS2 gene on chromosome 15q14.

Identifier: DOID:0111697
Synonyms: Cardiac Malformation, Cleft Lip-Palate, Microcephaly and Digital Anomalies; cleft palate, cardiac defects, and impaired intellectual development; cleft palate, cardiac defects, and mental retardation; CPCMR
Parent terms: is a autosomal dominant disease; is a microcephaly; is a congenital heart disease; is a cleft palate; is a cleft lip
Evidence codes: IAGP association of genotype and phenotype

Associated genes (1):
- MEIS2 (Meis homeobox 2): implicated, IAGP
